Organism: Mus musculus
Source: miEAA, TransmiR Transcription factors precursor

microRNAs (58):
- mmu-let-7f-2
- mmu-mir-101c
- mmu-mir-12178
- mmu-mir-12191
- mmu-mir-12193
- mmu-mir-12197
- mmu-mir-146b
- mmu-mir-148b
- mmu-mir-1843a
- mmu-mir-1938
- mmu-mir-1945
- mmu-mir-1946b
- mmu-mir-1970b
- mmu-mir-210
- mmu-mir-23b
- mmu-mir-24-1
- mmu-mir-27b
- mmu-mir-301a
- mmu-mir-3083b
- mmu-mir-3091
- mmu-mir-3113
- mmu-mir-339
- mmu-mir-5125
- mmu-mir-5133
- mmu-mir-5623
- mmu-mir-6236
- mmu-mir-6371
- mmu-mir-6374
- mmu-mir-6392
- mmu-mir-6415
- mmu-mir-6418
- mmu-mir-664
- mmu-mir-693
- mmu-mir-6967-1
- mmu-mir-6967-2
- mmu-mir-6972
- mmu-mir-6977
- mmu-mir-7008
- mmu-mir-7021
- mmu-mir-7024
- mmu-mir-7026
- mmu-mir-7038
- mmu-mir-704
- mmu-mir-7042
- mmu-mir-7068
- mmu-mir-7081
- mmu-mir-709
- mmu-mir-7212
- mmu-mir-7219
- mmu-mir-7237
- mmu-mir-761
- mmu-mir-7661
- mmu-mir-7670
- mmu-mir-7684
- mmu-mir-8099-1
- mmu-mir-8114
- mmu-mir-9769
- mmu-mir-98

microRNA set: Tcf4
